Organism: Homo sapiens
Source: Probes & Drugs

Targets (13):
- PDE4B (phosphodiesterase 4B): biochemical pActivity 5.09
- KMT2A (lysine methyltransferase 2A): biochemical pActivity 4.4
- GBA1 (glucosylceramidase beta 1): biochemical pActivity 5.0
- PDE5A (phosphodiesterase 5A): biochemical pActivity 6.5
- PDE2A (phosphodiesterase 2A): biochemical pActivity 4.62
- ATM (ATM serine/threonine kinase): biochemical pActivity 4.45
- PDE1B (phosphodiesterase 1B): biochemical pActivity 4.65
- PDE1A (phosphodiesterase 1A): biochemical pActivity 4.65
- PDE4C (phosphodiesterase 4C): biochemical pActivity 5.09
- SLC6A3 (solute carrier family 6 member 3): biochemical pActivity 5.1
- PDE4D (phosphodiesterase 4D): biochemical pActivity 5.09
- PDE4A (phosphodiesterase 4A): biochemical pActivity 5.09
- MEN1 (menin 1): biochemical pActivity 4.4

Compound: Benzyl-(2-phenyl-quinazolin-4-yl)-amine
